Gene set: phosphatidylethanolamine biosynthetic process (GO:0006646)
Species: Caenorhabditis elegans
Database: WormEnrichr library GO Biological Process AutoRIF
Set type: genes linked to the term through PubMed papers that mention both

Genes (41):
- acl-7 (Phospholipid/glycerol acyltransferase domain-containing protein)
- acs-4 (long-chain-fatty-acid--CoA ligase)
- adh-1 (Alcohol dehydrogenase 1)
- ads-1 (Alkyldihydroxyacetonephosphate synthase)
- alh-1 (Aldehyde dehydrogenase domain-containing protein;aldehyde dehydrogenase (NAD(+)))
- asp-1 (Aspartic protease 1)
- cept-1 (diacylglycerol cholinephosphotransferase)
- crt-1 (Calreticulin)
- cysl-3 (Cysteine synthase 3)
- daf-2 (Insulin-like receptor subunit beta;Protein kinase domain-containing protein;receptor protein-tyrosine kinase)
- daf-7 (Dauer larva development regulatory growth factor daf-7)
- F40A3.3 (Phosphatidylethanolamine-binding protein;Phosphatidylethanolamine-binding protein homolog F40A3.3)
- far-1 (Fatty-acid and retinol-binding protein 1)
- fard-1 (Fatty acyl-CoA reductase)
- fat-6 (Delta(9)-fatty-acid desaturase fat-6)
- fat-7 (Delta(9)-fatty-acid desaturase fat-7)
- lgg-1 (Protein lgg-1)
- mboa-6 (Lysophospholipid acyltransferase 5)
- mboa-7 (Membrane-bound acylglycerophosphatidylinositol O-acyltransferase mboa-7)
- mdt-15 (Mediator of RNA polymerase II transcription subunit 15)
- mdt-28 (Coiled-coil domain-containing protein mdt-28)
- nape-1 (N-acyl-phosphatidylethanolamine-hydrolyzing phospholipase D 1)
- nape-2 (N-acyl-phosphatidylethanolamine-hydrolyzing phospholipase D 2)
- nex-1 (Annexin)
- nex-2 (Annexin)
- nex-3 (Annexin)
- nex-4 (Annexin)
- psd-1 (Phosphatidylserine decarboxylase beta chain)
- pyp-1 (Inorganic pyrophosphatase 1)
- rab-3 (Ras-related protein Rab-3)
- rsks-1 (Ribosomal protein S6 kinase beta)
- rsp-3 (putative splicing factor, arginine/serine-rich 3)
- sfa-1 (Branchpoint-bridging protein)
- slcr-46.3 (Proton-coupled folate transporter)
- tat-1 (Phospholipid-transporting ATPase tat-1)
- tat-2 (Phospholipid-transporting ATPase)
- tat-3 (Phospholipid-transporting ATPase)
- tat-4 (Phospholipid-transporting ATPase)
- tat-5 (Phospholipid-transporting ATPase;putative phospholipid-transporting ATPase tat-5)
- tat-6 (Phospholipid-transporting ATPase)
- Y105E8A.20 (Methionine--tRNA ligase)
